PFOCR Pathways 2023
Organism: Homo sapiens
Source: Enrichr
Each entry lists genes read from a pathway figure of a published paper.

PMC2826542 F1: GSK3B, BAX, PTEN, PDK1, BID, JAK1
PMC2827616 F8: RET, GDNF, PTEN, GRB2, GFRA1, SHE, CDC42
PMC2828057 F1: DCTD, RRM2, DCK, CDA, NT5C2
PMC2828280 F2: BCL9, MMP7, APC, MMP3, LRP6, LRP5, ADAM10, TIAM1
PMC2829054 F7: CDK2, CDC25A, CDK1, CDC6, ATR, ATRIP
PMC2829367 F1: LEF1, GSK3B, CDH1, TWIST1, CD44
PMC2829627 F2: IL6, HGF, MIF, IGF1, FGF2
PMC5701508 F2: GAL, PTEN, PDK1, MTOR, MDM2
PMC2831538 F3: BNIP3, TSC2, TSC1, MTOR, ATG12
PMC2831839 F9: SRC, PI3, RICTOR, PDK1, MTOR
PMC2832144 F11: TGFB1, SMAD2, EGF, SMAD4, HAS2, EGFR, CD44
PMC2832236 F5: RPE, PGK2, PGK1, PGP, GIP, PGM2, PGM1, C3
PMC2832309 F2: WWOX, JUN, APC, ERBB4, HGF, RUNX2
PMC2833340 F1: ROR2, PTK7, ATR, CTHRC1, VASP, CDC42
PMC2834246 F2: HDAC5, HDAC1, CDK5, BDNF, FOSB, NPY
PMC2834303 F9: ATF2, EGR1, TF, TRF, PTEN, TNF, PDK1
PMC2834552 F11: TGFB1, SMAD3, SMAD2, SMAD4, SMAD7, CCN2
PMC5661117 F8: LATS2, LATS1, MST1, NF2, AREG, CCN2, SAV1
PMC2834757 F9: RB1, STAT1, TYK2, IL12RB1, PIAS3, JAK2
PMC6558915 F10: MMP2, STAT3, PARP1, IL6R, BAX, MMP9, JAK2
PMC2835492 F4: SMAD3, SKI, SMAD4, STAT1, IFNG, STAT6, MUC4
PMC2835842 F1: MYD88, RNASEL, TRAF6, IRF3, TLR9, TLR3
PMC2835907 F3: AR, FGF7, EGF, SHH, FGF10, IGF1, EGFR, IGF1R
PMC4859317 F1: AR, GSK3B, IL6, GAPDH-PS15, TNF, MTOR, GAPDH
PMC2837985 F9: MSH6, MND1, GSC2, ERG28, PKP1, CDC42
PMC2838081 F10: CDK2, RAD18, ATM, E2F3, ATR
PMC2838378 F1: LAT2, LYN, SYK, FYN, GRB2, LAT
PMC2838378 F2: LCK, CD4, GRB2, ITK, LAT
PMC2839260 F1: MAPKAPK2, MAPKAPK3, CCK, GRB2, MTOR, EGFR, SHE
PMC2839261 F1: AR, ST18, MAPK10, MAPK7, MAPK6, EGFR
PMC2839263 F2: RHOA, RYK, LRP6, LRP5, ROR2, CDC42
PMC2841246 F4: CASP9, DIABLO, BAD, BAX, CASP3, FADD, BID
PMC2841835 F1: TPH1, XBP1, DAPK1, AKT1, AKT2, RACK1, PDK1, SGK1
PMC2842130 F9: MYD88, IL1R1, TRAF6, TRADD, TNF, TRAF2, SOD1
PMC5132394 F8: GSK3B, APC, WNT3A, MMP3, WNT5B
PMC2842525 F2: STAT1, STAT2, IRF9, TYK2, JAK1
PMC6350303 F9: ZNF326, APC, AXIN1, TCF4, HDAC7
PMC2843714 F4: OMP, PURB, ARC, PURA, ADK
PMC2844056 F2: RAD21, STAT1, CASP4, CASP3, RPL36, RPL36-PS12, PHIP, PAWR
PMC2844177 F9: MC1R, DCT, MITF, TYR, USF1
